Srf (serum response factor) (part 1 of 4)
Mus musculus, TFLink, small- and large-scale evidence

Targets (12607):
1110004F10Rik, 1500011B03Rik, 1600014C23Rik, 1700001J03Rik, 1700001O22Rik, 1700003F12Rik, 1700009N14Rik, 1700010I14Rik, 1700020L13Rik, 1700049E17Rik1, 1700049E17Rik2, 1700056E22Rik, 1700064H15Rik, 1700069L16Rik, 1700102P08Rik, 1700113H08Rik, 1810010H24Rik, 1810024B03Rik, 1810049J17Rik, 1810062G17Rik, 2010109A12Rik, 2200002D01Rik, 2210016L21Rik, 2310009B15Rik, 2310022A10Rik,
2310033P09Rik, 2310057M21Rik, 2410002F23Rik, 2510039O18Rik, 2610008E11Rik, 2610021A01Rik, 2610318N02Rik, 2700049A03Rik, 2810021J22Rik, 2810408A11Rik, 3110001I22Rik, 3110070M22Rik, 3300002I08Rik, 4833439L19Rik, 4921504E06Rik, 4921508M14Rik, 4921528I07Rik, 4930442H23Rik, 4930444P10Rik, 4930503L19Rik, 4930507D05Rik, 4930519G04Rik, 4930519P11Rik, 4930522L14Rik, 4930523C07Rik,
4930524J08Rik, 4930544D05Rik, 4930550C14Rik, 4930558K02Rik, 4931422A03Rik, 4932414N04Rik, 4933406P04Rik, 4933415A04Rik, 4933424G06Rik, 4933427D14Rik, 4933430I17Rik, 5730507C01Rik, 5730596B20Rik, 5930422O12Rik, 6030452D12Rik, 6030498E09Rik, 6430548M08Rik, 6430550D23Rik, 6820408C15Rik, 8030441M13Rik, 8030474K03Rik, 9030612E09Rik, 9030624G23Rik, 9130213A22Rik, 9130230L23Rik,
9430015G10Rik, 9530068E07Rik, 9930111J21Rik1, 9930111J21Rik2, A030005K14Rik, A130051J06Rik, A130057D12Rik, A330017A19Rik, A430033K04Rik, A4galt, A530084C06Rik, A630001G21Rik, A630023A22Rik, A630095N17Rik, A730049H05Rik, A730061H03Rik, A730071L15Rik, A830005F24Rik, A930002H24Rik, A930003A15Rik, A930004D18Rik, A930033H14Rik, AA474408, AA986860, Aaas,
Aacs, Aadat, Aagab, Aak1, Aamdc, Aamp, Aanat, Aar2, Aars1, Aars2, Aarsd1, Aasdh, Aasdhppt, Aatf, Aatk, Abat, Abca1, Abca14, Abca15, Abca17, Abca2, Abca3, Abca4, Abca5, Abca7,
Abca8b, Abcb10, Abcb1a, Abcb1b, Abcb4, Abcb6, Abcb7, Abcb8, Abcb9, Abcc1, Abcc10, Abcc3, Abcc4, Abcc5, Abcc6, Abcd1, Abcd3, Abcd4, Abce1, Abcf1, Abcf2, Abcf3, Abcg1, Abcg2, Abcg4,
Abhd10, Abhd11, Abhd12, Abhd13, Abhd14a, Abhd14b, Abhd15, Abhd16a, Abhd17a, Abhd17b, Abhd17c, Abhd18, Abhd2, Abhd3, Abhd4, Abhd5, Abhd8, Abi1, Abi2, Abitram, Abl1, Abl2, Ablim1, Ablim2, Ablim3,
Abr, Abracl, Abraxas1, Abraxas2, Abt1, Abtb1, Abtb2, Abtb3, Acaa1a, Acaa2, Acaca, Acacb, Acad10, Acad11, Acad12, Acad8, Acad9, Acadm, Acads, Acadsb, Acadvl, Acap2, Acap3, Acat1, Acat2,
Acat3, Acbd3, Acbd4, Acbd5, Acbd6, Accs, Acd, Acer1, Acer2, Acer3, Ache, Acin1, Ackr3, Acly, Aco1, Aco2, Acot1, Acot11, Acot13, Acot2, Acot7, Acot8, Acot9, Acox1, Acox2,
Acox3, Acp1, Acp2, Acp3, Acp5, Acp6, Acrbp, Acsbg1, Acsf3, Acsl1, Acsl4, Acsl6, Acsm1, Acss2, Acta1, Acta2, Actb, Actc1, Actg1, Actg2, Actl6a, Actn1, Actn3, Actn4, Actr10,
Actr1a, Actr1b, Actr2, Actr3, Actr3b, Actr5, Actr6, Actr8, Actrt3, Acvr1, Acvr1b, Acvr1c, Acvr2a, Acvr2b, Acy1, Acy3, Acyp1, Adam10, Adam11, Adam15, Adam17, Adam19, Adam22, Adam32, Adam33,
Adam5, Adam9, Adamts1, Adamts10, Adamts12, Adamts17, Adamts4, Adamts5, Adamts6, Adamts7, Adamts8, Adamts9, Adamtsl1, Adamtsl2, Adamtsl3, Adamtsl4, Adamtsl5, Adap1, Adap2, Adar, Adarb1, Adat1, Adat2, Adat3, Adck1,
Adck2, Adck5, Adcy10, Adcy3, Adcy6, Adcy7, Adcy9, Add1, Add2, Add3, Adgra1, Adgra2, Adgra3, Adgrb1, Adgrb2, Adgrb3, Adgrd1, Adgre5, Adgrg1, Adgrl1, Adgrl2, Adgrl3, Adgrv1, Adh1, Adh5,
Adh7, Adhfe1, Adipor1, Adipor2, Adk, Adm, Adm2, Adnp, Adnp2, Ado, Adora2a, Adora2b, Adpgk, Adprh, Adprhl1, Adprm, Adprs, Adra1b, Adra1d, Adra2b, Adrb2, Adrm1, Adsl, Adss2, Aebp2,
Aen, Afap1, Afap1l2, Afdn, Aff1, Aff4, Afg1l, Afg2a, Afg3l1, Afg3l2, Afmid, Afp, Aftph, Aga, Agap1, Agap3, Agbl2, Agbl3, Agbl5, Agfg1, Agfg2, Aggf1, Agk, Agl, Ago1,
Ago2, Ago3, Agpat1, Agpat2, Agpat3, Agpat4, Agpat5, Agps, Agrn, Agrp, Agtpbp1, Agtrap, Ahctf1, Ahcy, Ahcyl1, Ahcyl2, Ahdc1, Ahi1, Ahnak, Ahrr, Ahsa1, Ahsa2, AI182371, AI854703, AI987944,
Aicda, Aida, Aif1l, Aifm2, Aifm3, Aig1, Aimp1, Aimp2, Aip, Aipl1, Aire, Airim, Ajm1, Ajuba, Ak1, Ak2, Ak3, Ak4, Ak5, Ak6, Ak8, Ak9, Akain1, Akap1, Akap10,
Akap11, Akap12, Akap13, Akap17b, Akap7, Akap8, Akap8l, Akip1, Akirin1, Akirin2, Aknad1, Akr1a1, Akr1b1, Akr1b10, Akr1b8, Akr1c14, Akr1e1, Akr7a5, Akt1, Akt1s1, Akt2, Akt3, Aktip, Alad, Alas1,
Alcam, Aldh16a1, Aldh18a1, Aldh1a2, Aldh1a3, Aldh1a7, Aldh1b1, Aldh1l1, Aldh1l2, Aldh2, Aldh3a2, Aldh3b1, Aldh4a1, Aldh5a1, Aldh6a1, Aldh7a1, Aldh8a1, Aldh9a1, Aldoa, Aldoart2, Aldoc, Alg1, Alg10, Alg11, Alg12,
Alg13, Alg14, Alg2, Alg3, Alg5, Alg6, Alg8, Alg9, Alkbh1, Alkbh2, Alkbh3, Alkbh4, Alkbh5, Alkbh6, Alkbh7, Alkbh8, Alms1, Alox12, Alox12e, Alox5, Alox5ap, Alox8, Aloxe3, Alpk1, Alpl,
Als2, Alyref, Alyref2, Amacr, Ambra1, Amd1, Amdhd1, Amdhd2, Amer1, Amer3, Amfr, Amhr2, Amigo2, Amigo3, Ammecr1l, Amn1, Amot, Amotl1, Amotl2, Ampd1, Ampd2, Ampd3, Amph, Amz1, Amz2,
Anapc1, Anapc10, Anapc11, Anapc13, Anapc15, Anapc16, Anapc2, Anapc4, Anapc5, Anapc7, Ang, Angel1, Angel2, Angpt1, Angpt2, Angptl2, Angptl4, Ank, Ank1, Ank2, Ank3, Ankef1, Ankfy1, Ankhd1, Ankib1,
Ankk1, Ankle1, Ankle2, Ankmy1, Ankmy2, Ankra2, Ankrd1, Ankrd10, Ankrd12, Ankrd13a, Ankrd13b, Ankrd13c, Ankrd13d, Ankrd16, Ankrd17, Ankrd2, Ankrd23, Ankrd24, Ankrd26, Ankrd27, Ankrd28, Ankrd29, Ankrd34a, Ankrd35, Ankrd37,
Ankrd39, Ankrd40, Ankrd42, Ankrd44, Ankrd46, Ankrd48, Ankrd50, Ankrd52, Ankrd54, Ankrd6, Ankrd65, Ankrd68, Ankrd9, Anks1, Anks1b, Anks3, Ankzf1, Anln, Ano1, Ano10, Ano3, Ano4, Ano6, Ano7, Anp32a,
Anp32b, Anp32e, Antkmt, Antxr1, Antxr2, Anxa1, Anxa11, Anxa2, Anxa2r2, Anxa3, Anxa4, Anxa5, Anxa6, Aoc1l1, Aoc3, Aopep, Aox1, Aox3, Aox4, Ap1ar, Ap1b1, Ap1g1, Ap1g2, Ap1m1, Ap1m2,
Ap1s1, Ap1s2, Ap2a1, Ap2a2, Ap2b1, Ap2m1, Ap2s1, Ap3b1, Ap3d1, Ap3m1, Ap3m2, Ap3s1, Ap3s2, Ap4b1, Ap4e1, Ap4m1, Ap4s1, Ap5b1, Ap5m1, Ap5s1, Ap5z1, Apaf1, Apba1, Apba2, Apba3,
Apbb1, Apbb1ip, Apbb2, Apbb3, Apc, Apc2, Apcdd1, Apeh, Apela, Apex1, Apex2, Aph1a, Aph1b, Aph1c, Api5, Apip, Aplf, Aplp2, Apmap, Apobec1, Apobec3, Apobr, Apoe, Apoh, Apol10b,
Apol7a, Apold1, Apoo, Apool, App, Appbp2, Appl1, Appl2, Aprt, Aptx, Aqp2, Aqp3, Aqp8, Aqr, Araf, Arap1, Arap2, Arb2a, Arc, Arcn1, Arel1, Arf1, Arf2, Arf3, Arf4,
Arf6, Arfgap1, Arfgap2, Arfgap3, Arfgef1, Arfgef2, Arfgef3, Arfip1, Arfip2, Arfrp1, Arg1, Arglu1, Arhgap1, Arhgap10, Arhgap11a, Arhgap12, Arhgap17, Arhgap18, Arhgap19, Arhgap20, Arhgap21, Arhgap22, Arhgap23, Arhgap24, Arhgap26,
Arhgap27, Arhgap28, Arhgap29, Arhgap31, Arhgap33, Arhgap35, Arhgap39, Arhgap4, Arhgap40, Arhgap42, Arhgap6, Arhgap8, Arhgdia, Arhgdib, Arhgef1, Arhgef10, Arhgef10l, Arhgef11, Arhgef12, Arhgef15, Arhgef16, Arhgef17, Arhgef18, Arhgef19, Arhgef2,
Arhgef25, Arhgef26, Arhgef28, Arhgef33, Arhgef39, Arhgef40, Arhgef5, Arhgef6, Arhgef7, Arhgef9, Arid1a, Arid1b, Arid2, Arid3a, Arid3b, Arid4a, Arid4b, Arid5a, Arid5b, Arih1, Arih2, Ark2c, Ark2n, Arl1, Arl10,
Arl13b, Arl14ep, Arl15, Arl16, Arl2, Arl2bp, Arl3, Arl4a, Arl4c, Arl4d, Arl5a, Arl5b, Arl5c, Arl6, Arl6ip1, Arl6ip4, Arl6ip6, Arl8a, Arl8b, Armc1, Armc10, Armc12, Armc5, Armc6, Armc7,
Armc8, Armc9, Armcx1, Armcx4, Armcx5, Armh1, Armh3, Arnt, Arnt2, Arpc1a, Arpc1b, Arpc2, Arpc3, Arpc4, Arpc5, Arpc5l, Arpin, Arpp19, Arr3, Arrb1, Arrb2, Arrdc1, Arrdc2, Arrdc3, Arrdc4,
Arsa, Arsg, Arsi, Arsk, Art3, Art4, Art5, Artn, Arv1, Arvcf, Asah1, Asap1, Asap2, Asap3, Asb1, Asb13, Asb15, Asb16, Asb2, Asb3, Asb4, Asb5, Asb6, Asb7, Asb8,
Ascc1, Ascc2, Ascc3, Ascl4, Ascl5, Asf1a, Asf1b, Asgr1, Ash1l, Ash2l, Asic1, Asic3, Asic5, Asl, Asns, Asnsd1, Aspa, Asph, Asphd2, Aspm, Aspscr1, Asrgl1, Ass1, Aste1, Astl,
Astn1, Asxl1, Asxl2, Atad1, Atad2, Atad2b, Atad3a, Atad5, Atcay, Ate1, Atf1, Atf2, Atf3, Atf4, Atf5, Atf6, Atf6b, Atf7, Atf7ip, Atg10, Atg101, Atg12, Atg13, Atg14, Atg16l1,
Atg16l2, Atg2a, Atg2b, Atg3, Atg4a, Atg4b, Atg4c, Atg4d, Atg5, Atg7, Atg9a, Atg9b, Atic, Atl1, Atl2, Atl3, Atm, Atmin, Atn1, Atoh8, Atosa, Atosb, Atox1, Atp10a, Atp10b,
Atp10d, Atp11a, Atp11b, Atp11c, Atp13a1, Atp13a3, Atp1a1, Atp1a2, Atp1b1, Atp1b3, Atp23, Atp2a2, Atp2b2, Atp2b4, Atp2c1, Atp2c2, Atp4a, Atp5f1a, Atp5f1b, Atp5f1c, Atp5f1d, Atp5f1e, Atp5if1, Atp5mc1, Atp5mc2,
Atp5mc3, Atp5me, Atp5mf, Atp5mg, Atp5mj, Atp5mk, Atp5pb, Atp5pd, Atp5pf, Atp5po, Atp6ap1, Atp6ap2, Atp6v0a1, Atp6v0a2, Atp6v0a4, Atp6v0b, Atp6v0c, Atp6v0d1, Atp6v0e, Atp6v0e2, Atp6v1a, Atp6v1b2, Atp6v1c1, Atp6v1d, Atp6v1e1,
Atp6v1e2, Atp6v1f, Atp6v1g1, Atp6v1g2, Atp6v1h, Atp7a, Atp7b, Atp8a1, Atp8b2, Atp8b3, Atp8b4, Atp8b5, Atp9a, Atp9b, Atpaf1, Atpaf2, Atpsckmt, Atr, Atraid, Atrip, Atrn, Atrnl1, Atrx, Atxn1, Atxn10,
Atxn1l, Atxn2, Atxn2l, Atxn3, Atxn7, Atxn7l1, Atxn7l2, Atxn7l3, Atxn7l3b, AU040320, AU041133, Auh, Aunip, Aup1, Aurka, Aurkaip1, Aurkb, Auts2, Aven, Avl9, Avpi1, Avpr1a, AW146154, AW551984, AW554918,
Axdnd1, Axin1, Axin2, Axl, AY074887, Azi2, Azin1, Azin2, B230217C12Rik, B230307C23Rik, B2m, B3galnt1, B3galnt2, B3galt1, B3galt4, B3galt6, B3gat3, B3glct, B3gnt2, B3gnt3, B3gnt4, B3gnt5, B3gnt7, B4galnt1, B4galt1,
B4galt2, B4galt3, B4galt4, B4galt5, B4galt6, B4galt7, B4gat1, B930094E09Rik, B9d1, B9d2, Baalc, Babam1, Babam2, Bacc1, Bace1, Bace2, Bach1, Bach2, Bad, Bag1, Bag2, Bag3, Bag4, Bag5, Bag6,
Bahcc1, Bahd1, Baiap2, Baiap2l1, Baiap3, Bak1, Bambi, Banf1, Banp, Bap1, Bard1, Barx2, Basp1, Batf2, Batf3, Bax, Baz1a, Baz1b, Baz2a, Baz2b, BB014433, Bbc3, Bbip1, Bbof1, Bbs1,
Bbs10, Bbs12, Bbs2, Bbs4, Bbs5, Bbs7, Bbs9, Bbx, BC016579, BC024978, BC025920, BC029722, BC034090, BC049762, BC051142, BC106179, Bcam, Bcap29, Bcap31, Bcar3, Bcas2, Bcas3, Bcat2, Bccip, Bcdin3d,
Bche, Bckdha, Bckdhb, Bckdk, Bcl10, Bcl11a, Bcl11b, Bcl2, Bcl2a1c, Bcl2l1, Bcl2l11, Bcl2l12, Bcl2l13, Bcl2l14, Bcl2l2, Bcl3, Bcl6, Bcl6b, Bcl7a, Bcl7b, Bcl7c, Bcl9, Bcl9l, Bclaf1, Bclaf3,
Bcorl1, Bcr, Bcs1l, Bdh1, Bdh2, Bdkrb1, Bdkrb2, Bdnf, Bdp1, Becn1, Bend3, Bend5, Bend6, Best1, Best3, Bet1, Bet1l, Bex3, Bfar, Bfsp1, Bhlhe40, Bhlhe41, Bicc1, Bicd2, Bicdl1,
Bicdl2, Bicral, Bid, Bin1, Bin2, Bin3, Birc2, Birc3, Birc5, Birc6, Bivm, Blcap, Blm, Blmh, Bloc1s1, Bloc1s2, Bloc1s3, Bloc1s4, Bloc1s5, Bloc1s6, Bltp1, Bltp3a, Blvra, Blvrb, Blzf1,
Bmal1, Bmal2, Bmf, Bmi1, Bmp1, Bmp2, Bmp2k, Bmp6, Bmp8a, Bmpr1a, Bmpr1b, Bmpr2, Bms1, Bmyc, Bnc2, Bnip1, Bnip2, Bnip3, Bnip3l, Bnipl, Boc, Bod1, Bod1l, Bok, Bola1,
Bola2, Bola3, Boll, Bop1, Bora, Borcs5, Borcs6, Borcs7, Borcs8, Bpgm, Bphl, Bpifb4, Bpnt1, Bpnt2, Bptf, Braf, Brap, Brat1, Brca1, Brca2, Brcc3, Brd1, Brd10, Brd2, Brd3,
Brd4, Brd7, Brd8, Brd8dc, Brd9, Brdt, Brf1, Brf2, Bri3, Brip1, Brix1, Brk1, Brme1, Brms1, Brms1l, Brox, Brpf1, Brpf3, Brsk1, Brwd1, Brwd3, Bscl2, Bsdc1, Bsg, Bspry,
Bst1, Bst2, Btaf1, Btbd1, Btbd10, Btbd16, Btbd19, Btbd2, Btbd3, Btbd6, Btbd7, Btbd8, Btbd9, Btc, Btd, Btf3, Btf3l4, Btg1, Btg2, Btg3, Btn1a1, Btn2a2, Btnl1, Btnl10, Btrc,
Bub1, Bub1b, Bub3, Bud13, Bud23, Bud31, Bysl, Bzw1, Bzw2, C1d, C1galt1, C1galt1c1, C1qa, C1qbp, C1qc, C1ql1, C1ql4, C1qtnf1, C1qtnf5, C1ra, C1rb, C1rl, C1s1, C2, C2cd2,
C2cd2l, C2cd3, C2cd4b, C2cd4c, C2cd5, C3, C3ar1, C730034F03Rik, C8g, Ca13, Ca14, Ca2, Ca3, Ca5a, Ca5b, Ca7, Ca9, Caap1, Cab39, Cab39l, Cabcoco1, Cabin1, Cables2, Cabp1, Cabyr,
Cacfd1, Cachd1, Cacna1a, Cacna1b, Cacna1c, Cacna1e, Cacna1g, Cacna1h, Cacna1i, Cacna1s, Cacna2d1, Cacna2d2, Cacnb1, Cacnb2, Cacnb3, Cacng2, Cactin, Cacul1, Cacybp, Cad, Cadm1, Cadm2, Cadm4, Cage1, Calb2,
Calcoco1, Calcoco2, Cald1, Calhm5, Calm1, Calm2, Calm3, Calml4, Calr, Calr3, Calu, Caly, Camk1, Camk1d, Camk2b, Camk2d, Camk2g, Camk2n2, Camkk1, Camkk2, Camkmt, Caml, Camp, Camsap1, Camsap2,
Camta1, Camta2, Cand1, Cand2, Cant1, Canx, Cap1, Cap2, Capn1, Capn10, Capn15, Capn2, Capn3, Capn5, Capn7, Capn8, Capns1, Caprin1, Caprin2, Capsl, Capza1, Capza2, Capzb, Card10, Card11,
Card19, Carf, Carhsp1, Carinh, Carm1, Carmil1, Carnmt1, Carns1, Cars1, Cars2, Casc3, Casd1, Cask, Caskin2, Casp12, Casp2, Casp3, Casp6, Casp8, Casp8ap2, Casp9, Casq1, Castor1, Castor2, Cat,
Catip, Catsper2, Catsper4, Catsperd, Catspere2, Catsperg1, Cav1, Cav2, Cav3, Cavin1, Cavin2, Cavin3, Cavin4, Cbarp, Cbfa2t2, Cbfa2t3, Cbfb, Cbl, Cblb, Cblc, Cbll1, Cbln1, Cbln2, Cbln3, Cbr1,
Cbr2, Cbr3, Cbr4, Cbx1, Cbx2, Cbx4, Cbx5, Cbx6, Cbx7, Cbx8, Cby1, Cc2d1a, Cc2d1b, Cc2d2a, Ccar1, Ccar2, Ccbe1, Ccdc102a, Ccdc107, Ccdc110, Ccdc112, Ccdc116, Ccdc117, Ccdc12, Ccdc120,
Ccdc121, Ccdc122, Ccdc124, Ccdc126, Ccdc127, Ccdc13, Ccdc134, Ccdc136, Ccdc137, Ccdc138, Ccdc14, Ccdc146, Ccdc148, Ccdc15, Ccdc150, Ccdc157, Ccdc158, Ccdc159, Ccdc160, Ccdc162, Ccdc163, Ccdc167, Ccdc169, Ccdc17, Ccdc171,
Ccdc174, Ccdc177, Ccdc18, Ccdc180, Ccdc181, Ccdc184, Ccdc186, Ccdc191, Ccdc192, Ccdc25, Ccdc28a, Ccdc28b, Ccdc30, Ccdc32, Ccdc34, Ccdc38, Ccdc39, Ccdc40, Ccdc42, Ccdc43, Ccdc47, Ccdc50, Ccdc51, Ccdc57, Ccdc59,
Ccdc6, Ccdc60, Ccdc61, Ccdc62, Ccdc63, Ccdc71, Ccdc71l, Ccdc73, Ccdc74a, Ccdc77, Ccdc78, Ccdc80, Ccdc82, Ccdc83, Ccdc85a, Ccdc85b, Ccdc85c, Ccdc86, Ccdc87, Ccdc88a, Ccdc88c, Ccdc89, Ccdc9, Ccdc90b, Ccdc91,
Ccdc92, Ccdc92b, Ccdc93, Ccdc97, Ccdc9b, Cchcr1, Ccin, Ccl2, Ccl20, Ccl25, Ccl28, Ccl7, Ccl9, Ccm2, Ccn1, Ccn2, Ccn3, Ccn4, Ccn5, Ccna2, Ccnb1, Ccnb2, Ccnc, Ccnd2, Ccnd3,
Ccndbp1, Ccne1, Ccne2, Ccnf, Ccng1, Ccng2, Ccnh, Ccni, Ccnj, Ccnjl, Ccnk, Ccnl1, Ccnl2, Ccno, Ccnq, Ccnt1, Ccnt2, Ccny, Ccnyl1, Ccp110, Ccpg1, Ccr10, Ccr5, Ccrl2, Ccs,
Ccsap, Ccser2, Cct2, Cct3, Cct4, Cct5, Cct6b, Cct7, Cct8, Ccz1, Cd109, Cd151, Cd164, Cd164l2, Cd200, Cd209g, Cd22, Cd244a, Cd248, Cd24a, Cd274, Cd276, Cd2ap, Cd2bp2, Cd300lb,
Cd300ld, Cd300ld3, Cd300lg, Cd302, Cd320, Cd44, Cd46, Cd47, Cd55, Cd59a, Cd63, Cd68, Cd7, Cd72, Cd74, Cd80, Cd81, Cd82, Cd8b1, Cd93, Cd96, Cd99l2, Cda, Cdadc1, Cdan1,
Cdc123, Cdc14a, Cdc14b, Cdc16, Cdc20, Cdc20b, Cdc23, Cdc25a, Cdc25b, Cdc25c, Cdc26, Cdc27, Cdc34, Cdc37, Cdc37l1, Cdc40, Cdc42, Cdc42bpa, Cdc42bpb, Cdc42bpg, Cdc42ep1, Cdc42ep2, Cdc42ep3, Cdc42ep4, Cdc42se1,
Cdc42se2, Cdc45, Cdc50a, Cdc5l, Cdc6, Cdc7, Cdc73, Cdca2, Cdca3, Cdca4, Cdca5, Cdca7, Cdca7l, Cdca8, Cdh1, Cdh11, Cdh13, Cdh22, Cdh23, Cdh24, Cdh4, Cdh6, Cdhr18, Cdhr3, Cdhr4,
Cdin1, Cdip1, Cdipt, Cdiptos, Cdk1, Cdk10, Cdk11b, Cdk12, Cdk13, Cdk14, Cdk15, Cdk16, Cdk17, Cdk18, Cdk19, Cdk2, Cdk20, Cdk2ap1, Cdk2ap2, Cdk4, Cdk5, Cdk5r1, Cdk5r2, Cdk5rap1, Cdk5rap2,
Cdk5rap3, Cdk6, Cdk7, Cdk8, Cdk9, Cdkal1, Cdkl1, Cdkl2, Cdkl3, Cdkl4, Cdkl5, Cdkn1a, Cdkn1b, Cdkn2a, Cdkn2aip, Cdkn2b, Cdkn2c, Cdkn2d, Cdkn3, Cdnf, Cdo1, Cdon, Cdpf1, Cdr2, Cdr2l,
Cds1, Cds2, Cdt1, Cdv3, Cdyl, Cdyl2, Ceacam10, Ceacam2, Cebpa, Cebpb, Cebpd, Cebpg, Cebpz, Cebpzos, Celf1, Celf2, Celf3, Celf5, Celsr3, Cemip, Cemip2, Cenatac, Cend1, Cenpa, Cenpb,
Cenpc1, Cenpe, Cenpf, Cenph, Cenpi, Cenpk, Cenpl, Cenpm, Cenpn, Cenpo, Cenpp, Cenps, Cenpt, Cenpu, Cenpv, Cenpw, Cenpx, Cep104, Cep112, Cep120, Cep126, Cep128, Cep131, Cep135, Cep152,
Cep162, Cep164, Cep170, Cep170b, Cep19, Cep192, Cep20, Cep250, Cep290, Cep295, Cep295nl, Cep350, Cep41, Cep44, Cep55, Cep57, Cep57l1, Cep63, Cep68, Cep70, Cep72, Cep76, Cep78, Cep83, Cep85,
Cep85l, Cep89, Cep95, Cep97, Cept1, Cercam, Cerk, Cers1, Cers2, Cers3, Cers4, Cers5, Cers6, Cert1, Ces1a, Ces2g, Cetn2, Cetn3, Cetn4, Cfap100, Cfap119, Cfap126, Cfap144, Cfap157, Cfap161,
Cfap184, Cfap20, Cfap206, Cfap20dc, Cfap210, Cfap221, Cfap251, Cfap263, Cfap298, Cfap299, Cfap36, Cfap410, Cfap44, Cfap45, Cfap46, Cfap52, Cfap54, Cfap57, Cfap58, Cfap61, Cfap65, Cfap69, Cfap70, Cfap74, Cfap77,
Cfap91, Cfap97, Cfap97d1, Cfdp1, Cfh, Cfl1, Cfl2, Cflar, Cggbp1, Cgnl1, Cgref1, Cgrrf1, Chac1, Chac2, Chadl, Chaf1a, Chaf1b, Champ1, Chchd1, Chchd2, Chchd2l2, Chchd3, Chchd4, Chchd5, Chchd6,
Chchd7, Chd1, Chd1l, Chd2, Chd3, Chd4, Chd6, Chd7, Chd8, Chd9, Chdh, Chek1, Chek2, Cherp, Chfr, Chic1, Chic2, Chid1, Chil5, Chit1, Chka, Chkb, Chl1, Chm, Chmp1a,
Chmp1b2, Chmp2a, Chmp2b, Chmp3, Chmp4b, Chmp5, Chmp6, Chmp7, Chn1, Chn2, Chordc1, Chp1, Chpf, Chpf2, Chpt1, Chrac1, Chrd, Chrdl2, Chrm1, Chrm2, Chrm3, Chrm5, Chrna4, Chrna7, Chrnd,
Chrne, Chst11, Chst12, Chst13, Chst14, Chst15, Chst2, Chst3, Chst7, Chsy1, Chtf18, Chtf8, Chtop, Chuk, Churc1, Ciao1, Ciao2a, Ciao2b, Ciao3, Ciapin1, Ciart, Cib1, Cib2, Cibar1, Cibar2,
Cic, Cidea, Cideb, Ciita, Cilk1, Cimap2, Cimip3, Cimip5, Cinp, Cip2a, Cipc, Cirbp, Cirsr, Cisd1, Cisd2, Cisd3, Cish, Cit, Cited1, Cited2, Cited4, Ciz1, Ckap2, Ckap2l, Ckap4,
Ckap5, Ckb, Cklf, Ckm, Cks1b, Cks2, Clasp1, Clasrp, Clba1, Clca2, Clca3a1, Clcc1, Clcf1, Clcn1, Clcn2, Clcn3, Clcn4, Clcn5, Clcn6, Clcn7, Clcnkb, Cldn1, Cldn12, Cldn19, Cldn23,
Cldn34c1, Cldn4, Cldn7, Cldnd1, Clec11a, Clec16a, Clec2d, Clec2h, Clec4a2, Clec4d, Clec4g, Clhc1, Clic1, Clic3, Clic4, Clic5, Clint1, Clip1, Clip2, Clip3, Clk1, Clk2, Clk3, Clk4, Cln3,
Cln5, Cln6, Cln8, Clns1a, Clock, Clp1, Clpb, Clpp, Clptm1, Clptm1l, Clpx, Clspn, Clstn2, Clta, Cltb, Cltc, Clu, Cluh, Clxn, Clybl, Cmah, Cmas, Cmbl, Cmc1, Cmc2,
Cmip, Cmklr1, Cmpk1, Cmpk2, Cmss1, Cmtm3, Cmtm4, Cmtm6, Cmtm8, Cmtr1, Cmtr2, Cmya5, Cnbd2, Cnbp, Cndp2, Cnep1r1, Cnih1, Cnih2, Cnih4, Cnksr1, Cnksr3, Cnn2, Cnn3, Cnnm2, Cnnm3,
Cnnm4, Cnot1, Cnot10, Cnot11, Cnot12, Cnot2, Cnot3, Cnot4, Cnot6, Cnot6l, Cnot7, Cnot8, Cnot9, Cnp, Cnppd1, Cnpy2, Cnpy3, Cnpy4, Cnst, Cntd1, Cntfr, Cntln, Cntn2, Cntnap1, Cntnap3,
Cntnap5b, Cntrl, Cntrob, Coa3, Coa4, Coa5, Coa6, Coa7, Coa8, Coasy, Cobll1, Cog1, Cog2, Cog3, Cog4, Cog5, Cog6, Cog7, Cog8, Coil, Col12a1, Col13a1, Col16a1, Col18a1, Col1a1,
Col1a2, Col22a1, Col23a1, Col26a1, Col27a1, Col2a1, Col3a1, Col4a1, Col4a2, Col4a3, Col4a4, Col5a1, Col5a3, Col6a2, Col6a3, Col7a1, Col8a1, Col8a2, Colec10, Colec11, Colgalt1, Commd1, Commd1b, Commd2, Commd3,
Commd4, Commd5, Commd6, Commd7, Commd8, Commd9, Comt, Comtd1, Cop1, Copa, Copb1, Copb2, Cope, Copg1, Copg2, Coprs, Cops2, Cops3, Cops4, Cops5, Cops6, Cops7a, Cops7b, Cops8, Cops9,
Copz1, Copz2, Coq10b, Coq2, Coq3, Coq4, Coq5, Coq6, Coq7, Coq8a, Coq8b, Coq9, Coro1a, Coro1b, Coro1c, Coro2a, Coro2b, Coro6, Coro7, Cotl1, Cox10, Cox11, Cox14, Cox15, Cox16,
Cox17, Cox18, Cox19, Cox20, Cox4i1, Cox5a, Cox5b, Cox5b-ps, Cox6a1, Cox6a2, Cox6b1, Cox6c, Cox7a1, Cox7a2, Cox7a2l, Cox7b, Cox7c, Cox8a, Coxfa4, Coxfa4l3, Cpap, Cpd, Cpe, Cpeb1, Cpeb2,
Cpeb3, Cpeb4, Cped1, Cplane1, Cplane2, Cpm, Cpne1, Cpne2, Cpne3, Cpne4, Cpne5, Cpne8, Cpox, Cpped1, Cpq, Cpsf1, Cpsf2, Cpsf3, Cpsf4, Cpsf6, Cpsf7, Cpt1a, Cpt1b, Cpt1c, Cpt2,
Cptp, Cpz, Cr1l, Cr2, Cracd, Cracdl, Cracr2a, Cracr2b, Cradd, Cramp1, Crat, Crbn, Crcp, Creb1, Creb3, Creb3l1, Creb3l2, Creb3l4, Creb5, Crebl2, Crebrf, Crebzf, Creg1, Creld1, Creld2,
Crem, Crhr1, Crim1, Crip1, Crip2, Cript, Crisp2, Crispld2, Crk, Crkl, Crlf1, Crlf2, Crlf3, Crls1, Crmp1, Crnkl1, Crocc, Crot, Crppa, Crtac1, Crtap, Crtc1, Crtc2, Cry1, Cry2,
Cryab, Cryba2, Crybb3, Crybg1, Crybg2, Crygn, Cryl1, Cryz, Cryzl1, Cryzl2, Cs, Csdc2, Csde1, Cse1l, Csf1, Csf3, Csgalnact1, Csgalnact2, Csk, Csmd3, Csn3, Csnk1a1, Csnk1d, Csnk1e, Csnk1g1,
Csnk1g2, Csnk1g3, Csnk2a1, Csnk2a2, Csnk2b, Cspg4b, Cspp1, Csrnp2, Csrnp3, Csrp1, Csrp2, Csrp3, Cst3, Cstad, Cstb, Cstdc2, Cstf2, Cstf2t, Cstf3, Ct47, Ctbp1, Ctbp2, Ctbs, Ctc1, Ctcf,
Ctdnep1, Ctdp1, Ctdsp1, Ctdsp2, Ctdspl, Ctdspl2, Ctf1, Cth, Ctif, Ctla2a, Ctnna1, Ctnna2, Ctnna3, Ctnnal1, Ctnnb1, Ctnnbip1, Ctnnbl1, Ctnnd1, Ctns, Ctps1, Ctps2, Ctr9, Ctrc, Ctsa, Ctsb,
Ctsc, Ctsd, Ctsh, Ctsl, Ctso, Ctsr, Cttn, Cttnbp2nl, Ctu1, Ctu2, Ctxn1, Ctxnd1, Cuedc1, Cuedc2, Cul1, Cul2, Cul3, Cul4a, Cul4b, Cul5, Cul7, Cul9, Cuta, Cutc, Cux1,
Cux2, Cwc15, Cwc22, Cwc25, Cwc27, Cwf19l1, Cwf19l2, Cx3cl1, Cxadr, Cxcl1, Cxcl2, Cxcl3, Cxcr4, Cxxc1, Cxxc4, Cxxc5, Cyb561, Cyb561a3, Cyb561d1, Cyb561d2, Cyb5a, Cyb5b, Cyb5d1, Cyb5d2, Cyb5r1,
Cyb5r3, Cyb5r4, Cyb5rl, Cyba, Cybc1, Cyc1, Cycs, Cyfip1, Cyhr1, Cyld, Cyp11b1, Cyp1b1, Cyp20a1, Cyp21a1, Cyp24a1, Cyp27a1, Cyp27b1, Cyp2c38, Cyp2j9, Cyp2r1, Cyp2u1, Cyp2w1, Cyp39a1, Cyp46a1, Cyp4b1,
Cyp4f13, Cyp51, Cyren, Cyria, Cyrib, Cys1, Cysrt1, Cystm1, Cyth1, Cyth2, Cyth3, Cytip, Czib, D130043K22Rik, D16Ertd472e, D17H6S53E, D2hgdh, D3Ertd751e, D5Ertd579e, D630036H23Rik, D630045J12Rik, D7Ertd443e, D8Ertd738e, D930020B18Rik, D930048N14Rik,
Daam1, Daam2, Dab1, Dab2, Dab2ip, Dact2, Dact3, Dad1, Dag1, Dagla, Daglb, Dalrd3, Dand5, Dap, Dap3, Dapk1, Dapk2, Dapk3, Dapp1, Dars1, Dars2, Daw1, Daxx, Dazap1, Dazap2,
Dbf4, Dbi, Dbil5, Dbn1, Dbndd2, Dbnl, Dbp, Dbr1, Dbt, Dcaf1, Dcaf10, Dcaf11, Dcaf12, Dcaf12l1, Dcaf13, Dcaf15, Dcaf17, Dcaf4, Dcaf6, Dcaf7, Dcaf8, Dcakd, Dcbld1, Dcbld2, Dcc,
Dcdc2a, Dchs2, Dck, Dclk1, Dclre1a, Dclre1b, Dclre1c, Dcn, Dcp1a, Dcp1b, Dcp2, Dcph1, Dcps, Dcst1, Dctd, Dctn1, Dctn2, Dctn3, Dctn4, Dctn5, Dctn6, Dctpp1, Dcun1d1, Dcun1d2, Dcun1d3,
Dcun1d4, Dcun1d5, Dcxr, Dda1, Ddah2, Ddb1, Ddb2, Ddc, Ddhd1, Ddhd2, Ddi2, Ddias, Ddit3, Ddit4, Ddo, Ddost, Ddr1, Ddr2, Ddrgk1, Ddt, Ddx1, Ddx10, Ddx17, Ddx18, Ddx19a,
Ddx19b, Ddx20, Ddx21, Ddx23, Ddx24, Ddx25, Ddx27, Ddx31, Ddx39a, Ddx39b, Ddx3x, Ddx3y, Ddx41, Ddx42, Ddx46, Ddx47, Ddx49, Ddx50, Ddx51, Ddx52, Ddx54, Ddx55, Ddx56, Ddx59, Ddx6,
Ddx60, Deaf1, Decr1, Decr2, Dedd, Dedd2, Def6, Def8, Defb21, Defb28, Defb29, Defb3, Defb30, Defb33, Defb36, Defb42, Degs1, Degs2, Dek, Dele1, Dennd10, Dennd11, Dennd1a, Dennd1b, Dennd2a,
Dennd2b, Dennd2c, Dennd2d, Dennd3, Dennd4a, Dennd4b, Dennd4c, Dennd5a, Dennd6a, Dennd6b, Denr, Depdc1a, Depdc1b, Depdc5, Deptor, Derl1, Derl2, Derpc, Des, Desi1, Desi2, Det1, Deup1, Dexi, Dffa,
Dffb, Dgat1, Dgat2, Dgcr2, Dgcr6, Dgcr8, Dgka, Dgkd, Dgke, Dgkh, Dgkq, Dgkz, Dglucy, Dguok, Dhcr24, Dhcr7, Dhdds, Dhfr, Dhodh, Dhps, Dhrs1, Dhrs11, Dhrs13, Dhrs3, Dhrs4,
Dhrs7, Dhrs7b, Dhrs9, Dhtkd1, Dhx15, Dhx16, Dhx29, Dhx30, Dhx32, Dhx33, Dhx34, Dhx35, Dhx36, Dhx37, Dhx38, Dhx40, Dhx57, Dhx58, Dhx8, Dhx9, Diablo, Diaph1, Diaph2, Diaph3, Dicer1,
Dido1, Dimt1, Dio3, Dip2a, Dip2b, Dip2c, Dipk1a, Dipk1b, Dipk2a, Diras2, Dis3, Dis3l, Dis3l2, Disp1, Disp2, Disp3, Dixdc1, Dkc1, Dkk1, Dkk3, Dlat, Dlc1, Dld, Dlec1, Dlg1,
Dlg2, Dlg3, Dlg4, Dlg5, Dlgap1, Dlgap2, Dlgap4, Dlgap5, Dll1, Dll3, Dll4, Dlst, Dlx1, Dlx2, Dlx3, Dlx4, Dlx5, Dlx6, Dmac1, Dmac2, Dmac2l, Dmap1, Dmd, Dmp1, Dmpk,
Dmrta1, Dmrta2, Dmtf1, Dmtn, Dmwd, Dmxl1, Dmxl2, Dna2, Dnaaf1, Dnaaf10, Dnaaf11, Dnaaf19, Dnaaf2, Dnaaf3, Dnaaf4, Dnaaf5, Dnah1, Dnah10, Dnah17, Dnah5, Dnah6, Dnah7b, Dnah9, Dnai1, Dnai2,
Dnai4, Dnai7, Dnaja1, Dnaja2, Dnaja3, Dnaja4, Dnajb1, Dnajb11, Dnajb12, Dnajb14, Dnajb3, Dnajb4, Dnajb5, Dnajb6, Dnajb9, Dnajc1, Dnajc10, Dnajc11, Dnajc12, Dnajc13, Dnajc14, Dnajc15, Dnajc16, Dnajc17, Dnajc18,
Dnajc19, Dnajc2, Dnajc21, Dnajc22, Dnajc24, Dnajc25, Dnajc27, Dnajc28, Dnajc3, Dnajc30, Dnajc4, Dnajc5, Dnajc5b, Dnajc7, Dnajc8, Dnajc9, Dnal1, Dnal4, Dnali1, Dnase1l1, Dnase1l3, Dnase2a, Dner, Dnhd1, Dnlz,
Dnm1, Dnm1l, Dnm2, Dnm3, Dnmt1, Dnmt3a, Dnmt3b, Dnpep, Dnph1, Dnttip1, Dnttip2, Dock1, Dock10, Dock3, Dock4, Dock5, Dock6, Dock7, Dock8, Dock9, Dohh, Dok1, Dok2, Dok4, Dok7,
Dolk, Dolpp1, Donson, Dop1a, Dop1b, Dot1l, Dpagt1, Dpcd, Dpep3, Dpf1, Dpf2, Dpf3, Dph1, Dph2, Dph3, Dph5, Dph6, Dph7, Dpm1, Dpm2, Dpm3, Dpp3, Dpp4, Dpp6, Dpp7,
Dpp8, Dpp9, Dpy19l1, Dpy19l3, Dpy19l4, Dpy30, Dpyd, Dpysl2, Dpysl3, Dpysl4, Dram1, Dram2, Drap1, Drc10, Drc11, Drc12, Drc2, Drc3, Drc4, Drc8, Drd1, Drg1, Drg2, Drosha, Dsc2,
Dsc3, Dscc1, Dse, Dsel, Dsg2, Dsp, Dst, Dstn, Dstyk, Dtd1, Dtd2, Dtl, Dtna, Dtnb, Dtnbp1, Dtwd1, Dtwd2, Dtx2, Dtx3, Dtx3l, Dtx4, Dtymk, Duoxa1, Dus1l, Dus2,
Dus4l, Dusp1, Dusp10, Dusp11, Dusp12, Dusp13, Dusp14, Dusp18, Dusp19, Dusp2, Dusp23, Dusp26, Dusp28, Dusp3, Dusp4, Dusp5, Dusp6, Dusp7, Dusp8, Dut, Dux, Duxf3, Dvl1, Dvl3, Dxo,
Dym, Dync1h1, Dync1i2, Dync1li1, Dync1li2, Dync2h1, Dync2i1, Dync2li1, Dynll1, Dynll2, Dynlrb1, Dynlrb2, Dynlt1, Dynlt2b, Dynlt3, Dynlt4, Dyrk1a, Dyrk1b, Dyrk2, Dyrk3, Dysf, Dzank1, Dzip1, Dzip3, E030030I06Rik,
E130114P18Rik, E130116L18Rik, E130208F15Rik, E2f1, E2f2, E2f3, E2f4, E2f5, E2f6, E2f7, E2f8, E4f1, Eaf1, Eaf2, Eapp, Ear10, Ears2, Ebag9, Ebf1, Ebf2, Ebf3, Ebf4, Ebna1bp2, Ebp, Ebpl,
Ecd, Ece1, Ece2, Ech1, Echdc1, Echdc2, Echdc3, Echs1, Eci1, Eci2, Ecm1, Ecpas, Ecrg4, Ecscr, Ecsit, Ect2, Ect2l, Eda2r, Edar, Edaradd, Edc3, Edc4, Eddm13, Edem1, Edem2
